# Stargardt disease 5

Organism: Rattus norvegicus
Source: Rat Genome Database disease ontology annotations
Evidence codes: ISO sequence orthology

A stargardt disease that is characterized by onset of macular dystrophy in the fifth decade of life, with mildly reduced visual acuity and normal amplitudes on electroretinography and has material basis in homozygous mutation in the RDH8 gene on chromosome 19p13.

Genes annotated directly (1):
- Rdh8 (retinol dehydrogenase 8): ISO from OMIM; ISO from ClinVar PMID:25741868

Identifier: DOID:0061240
Synonyms: STGD5
Parent terms: is a autosomal recessive disease; is a Stargardt disease
